microRNA set: NONHSAG011530
Species: Homo sapiens
Database: miEAA, NPInter mature

microRNAs (1):
hsa-miR-744-3p
